Organism: Sus scrofa
Source: Gene Ontology annotations
Aspect: molecular function
Evidence codes: IBA biological aspect of ancestor; IEA electronic annotation; ISS sequence or structural similarity

Genes annotated directly (3):
- CRYL1 (crystallin lambda 1): enables, IEA; ISS
- HADH (hydroxyacyl-CoA dehydrogenase): enables, IEA; ISS
- UXS1 (UDP-glucuronate decarboxylase 1): enables, IEA; IBA

Genes annotated directly: enables, IEA (11):
- SIRT5 (sirtuin 5)
- ALDH1A1 (aldehyde dehydrogenase 1 family member A1)
- SIRT2 (sirtuin 2)
- SIRT4 (sirtuin 4)
- HADHA (hydroxyacyl-CoA dehydrogenase trifunctional multienzyme complex subunit alpha)
- ALDH1A3 (aldehyde dehydrogenase 1 family member A3)
- SIRT6 (sirtuin 6)
- EHHADH (enoyl-CoA hydratase and 3-hydroxyacyl CoA dehydrogenase)
- SIRT3 (sirtuin 3)
- SIRT1 (sirtuin 1)
- SIRT7 (sirtuin 7)

GO term: NAD+ binding
Binding to the oxidized form, NAD, of nicotinamide adenine dinucleotide, a coenzyme involved in many redox and biosynthetic reactions.
Identifier: GO:0070403
Synonyms: NAD (oxidized) binding; oxidized NAD binding; oxidized nicotinamide adenine dinucleotide binding
Parent terms: is a anion binding; is a NAD binding
